Transcription factor: MYCL (MYCL proto-oncogene, bHLH transcription factor)
Species: Homo sapiens
Database: ChEA3 tissue library, brain
Content: genes co-expressed with the factor in samples of this tissue

Co-expressed genes (300):
DLL3, MYCLP1, NEUROD4, ZPR1, NES, IGDCC3, RNASE11, IGF2BP1, RP5-831C21.1, RP11-735A19.2, RP11-432M8.11, IGFBPL1, CSH1, H2BC8, RP11-366M4.14, RP11-432M8.13, ORM2, CHRNA1, RP11-321E2.13, ALPG, RP11-321E2.10, CD24, H2BC10, RP11-432M8.9, H3C6,
RP11-366M4.19, RP11-432M8.17, THBS4, H2BC6, MBD3L3, TRIM71, POU3F2, H2BC14, RCOR2, PRAMEF2, VASH2, FAM90A27P, MBD3L5, RP5-1155K23.4, DTX4, CHD7, AC004870.5, RGMA, CCL1, EIF4A1, PRAMEF12, H2BC18, H4C6, RPL19, P2RX1,
SSU72P6, H4C13, ODC1, PKDCC, TSPAN18, RPL10A, KHDC1P1, HES6, FAM90A28P, TEAD2, RPS13, MEX3A, DBN1, RPL18A, PRAMEF8, H2BC12, H3C10, PRAMEF34P, CECR2, TRIM43, GPR142, RP11-313I2.5, DPYSL4, RPLP0, NOP53,
LIN28B, SMARCC1, H4C2, SOX3, H3C13, ILF3, H3C11, NTRK1, H2BC9, PCDH8, CHD4, RPS25, RCC2, H2BC11, POU5F1, FTLP14, H3C8, PRAMEF7, H2AC7, OR4F2P, TCF3, YBX1, PRAMEF14, PHB2, RPS27,
TP53I11, H2BC17, NONO, HES5, DLL1, H4C11, NHLH1, H3C7, BTG1, EIF3F, IGF2BP2, PFAS, CTB-25J19.1, NKX1-2, H3C15, H3C14, H2BC5, CXorf65, RPSA, TBC1D16, AUTS2, OR5H8, RPL39P6, DPPA5, H4C14,
RPS5, JPT1, RPL30, SDK2, MBD3L2, H2BC13, LAPTM4B, HOXB3, APEX1, RPL35, IRX3, SKP2, TRIM43B, RPS24, H2AC6, H3C1, TXNP3, TRIM28, RCN1, H4C8, HMGA1, MEX3B, JAG1, RP13-177J6.3, RPL4,
LRRN1, PRDM13, TMEM97, KDM1A, RPL29, RPL18, HNRNPA1, RP11-445O16.2, RP11-510M2.4, RPS2, RACK1, PRAMEF5, SSU72L6, PDPN, SMARCA4, CSH2, PABPC1, RP4-801G22.2, FZD2, H3C2, ACKR3, LMNB1, GREB1, LIMD2, OR11M1P,
RPS17, MIDN, CHRNA3, MSI1, TUBB3, POU2F1, XKR7, GFRA1, CRIPTO, SERBP1, HNRNPAB, H2AC12, RPL12, SSR2, HOXB4, RP1-154J13.3, NEUROG1, RPS16, NKAIN1, RPL11, H3-3A, H2AC14, RPLP2, EEF1B2, RPL6,
RP11-274J15.2, H4C4, PRAMEF27, BHLHE23, TRA2B, GMIP, RPL35A, RP13-177J6.1, RP13-177J6.2, ACVR2B, FSCN1, AC016739.2, VANGL2, MYCN, H4C7, KLF18, RPL5, DRAXIN, RPL27, EBF3, KHDRBS1, GPC2, DEFB115, SOX1, FZD7,
PAX3, AC006133.3, RP3-365I19.2, SPMIP9, MDK, FAM86MP, CTB-63M22.1, ZFTA, RP11-432M8.16, RP11-843B15.3, PHF21B, SEPHS1, EEF1G, RPS20, SNRPD2, RBM15B, BPIFB3, TRAF4, PRDX1, CSHL1, ZNF219, BTF3, PRAMEF11, LIN28A, SMARCD1,
BCL7A, RPL36A, CCR8, ZNF90, MBD3L4, PASD1, RP11-618I10.2, ZNF462, PCBP4, RPS3, RPL17, H2BC7, VPS37B, PCDH18, MAGEB1, RBMX, AC023274.6, MKRN6P, ERH, AIMP1P2, RPL36, GREB1L, RP11-547M24.1, SNRPFP4, OR6C73P,
H2AC8, HNRNPC, ELFN1, RPS15A, CCNB1IP1, IGLV1-41, CENPV, RP5-1050K3.3, UBTFL7, RPL7A, AHCY, RPL26, NXN, NME1P1, H2BC4, RAN, RPL22, HIC2, SDHCP1, AP001187.11, RP11-47A17.2, H4C5, SALL1, BTBD17, ADAM18
